protein N-linked glycosylation (GO:0006487)
Mus musculus, miEAA, GO Annotations indirect mature

microRNAs (111):
mmu-miR-1933-3p, mmu-miR-429-3p, mmu-miR-511-3p, mmu-miR-425-5p, mmu-miR-466d-5p, mmu-miR-125b-5p, mmu-miR-669c-3p, mmu-miR-194-5p, mmu-miR-291a-3p, mmu-miR-466a-3p, mmu-miR-466b-5p, mmu-miR-3473d, mmu-miR-105, mmu-miR-188-5p, mmu-miR-15a-5p, mmu-miR-369-3p, mmu-miR-190a-5p, mmu-miR-467g, mmu-miR-200b-3p, mmu-miR-467f, mmu-miR-466n-3p, mmu-miR-34b-5p, mmu-miR-669m-3p, mmu-miR-670-5p, mmu-miR-9-5p,
mmu-miR-3085-3p, mmu-let-7b-5p, mmu-miR-669n, mmu-miR-362-5p, mmu-miR-139-5p, mmu-miR-3110-5p, mmu-miR-125a-3p, mmu-miR-592-5p, mmu-miR-466i-5p, mmu-miR-495-3p, mmu-miR-24-3p, mmu-miR-466f-3p, mmu-miR-706, mmu-miR-743a-3p, mmu-miR-149-5p, mmu-miR-466q, mmu-miR-541-5p, mmu-miR-7b-5p, mmu-miR-674-5p, mmu-miR-717, mmu-miR-431-5p, mmu-miR-129-1-3p, mmu-miR-302a-3p, mmu-miR-3473c, mmu-miR-704,
mmu-miR-381-3p, mmu-miR-3071-5p, mmu-miR-466e-3p, mmu-miR-294-3p, mmu-miR-5127, mmu-miR-3089-5p, mmu-miR-466d-3p, mmu-miR-363-5p, mmu-miR-1192, mmu-miR-466e-5p, mmu-miR-125a-5p, mmu-miR-466l-5p, mmu-miR-297b-3p, mmu-miR-466o-5p, mmu-miR-3064-5p, mmu-miR-150-5p, mmu-miR-10b-5p, mmu-miR-466a-5p, mmu-miR-3057-3p, mmu-miR-669f-3p, mmu-miR-466c-5p, mmu-miR-669e-5p, mmu-miR-339-5p, mmu-miR-129-5p, mmu-miR-804,
mmu-miR-351-5p, mmu-miR-302b-3p, mmu-miR-5135, mmu-miR-129-2-3p, mmu-miR-1198-5p, mmu-miR-7a-5p, mmu-miR-136-5p, mmu-miR-539-3p, mmu-miR-362-3p, mmu-miR-295-3p, mmu-miR-5125, mmu-miR-466n-5p, mmu-miR-871-5p, mmu-miR-124-3p, mmu-miR-302d-3p, mmu-miR-1187, mmu-miR-200c-3p, mmu-miR-340-5p, mmu-miR-10a-5p, mmu-miR-1195, mmu-miR-758-3p, mmu-miR-297a-5p, mmu-miR-1905, mmu-miR-466p-5p, mmu-miR-692,
mmu-miR-877-5p, mmu-miR-335-3p, mmu-miR-743b-3p, mmu-miR-466k, mmu-miR-3082-5p, mmu-miR-223-3p, mmu-miR-329-3p, mmu-miR-26a-5p, mmu-miR-126a-5p, mmu-miR-3097-3p, mmu-miR-5119
